# organophosphate ester transport

Organism: Homo sapiens
Source: Harmonizome dataset GO Biological Process Annotations 2023
Set type: biological process
Association: gene-biological process associations from curated gene annotations
Measurement: association by literature curation

The directed movement of organophosphate esters into, out of or within a cell, or between cells, by means of some agent such as a transporter or pore. Organophosphate esters are small organic molecules containing phosphate ester bonds. (Gene Ontology, GO_0015748)

Genes (26):
- ABCA3 (ATP binding cassette subfamily A member 3)
- EPG5 (ectopic P-granules 5 autophagy tethering factor)
- LDLR (low density lipoprotein receptor)
- MTTP (microsomal triglyceride transfer protein)
- NPC2 (NPC intracellular cholesterol transporter 2)
- OSBP (oxysterol binding protein)
- OSBPL2 (oxysterol binding protein like 2)
- OSBPL5 (oxysterol binding protein like 5)
- OSBPL8 (oxysterol binding protein like 8)
- PCTP (phosphatidylcholine transfer protein)
- PITPNA (phosphatidylinositol transfer protein alpha)
- PITPNB (phosphatidylinositol transfer protein beta)
- PITPNC1 (phosphatidylinositol transfer protein cytoplasmic 1)
- PITPNM1 (phosphatidylinositol transfer protein membrane associated 1)
- PLTP (phospholipid transfer protein)
- PRELID1 (PRELI domain containing 1)
- PRELID2 (PRELI domain containing 2)
- PRELID3A (PRELI domain containing 3A)
- PRELID3B (PRELI domain containing 3B)
- SCARB1 (scavenger receptor class B member 1)
- SCP2 (sterol carrier protein 2)
- SLC25A19 (solute carrier family 25 member 19)
- SLC44A4 (solute carrier family 44 member 4)
- TIPE3 (TNF alpha induced protein 8 like 3)
- TRIAP1 (TP53 regulated inhibitor of apoptosis 1)
- VAPA (VAMP associated protein A)

Link: http://amigo.geneontology.org/amigo/term/GO_0015748
